Relations of Homo sapiens CIC in curated interaction databases, through Pathway Commons

CIC interacts with ACAP2 (BioGRID) [PMID 29844126]; ACIN1 (BioGRID) [PMID 29844126]; ACLY (BioGRID) [PMID 25277207]; ACTC1 (BioGRID) [PMID 30890647]; ACTL6A (BioGRID) [PMID 29844126]; ACTN1 (BioGRID) [PMID 29844126]; ACTR1A (BioGRID) [PMID 29844126]; ADD1 (BioGRID) [PMID 29844126]; ADNP (BioGRID) [PMID 29844126]; AKAP8L (BioGRID) [PMID 29844126]; ALB (BioGRID) [PMID 29844126]; ANXA2 (BioGRID) [PMID 29844126]; APOBEC3C (BioGRID) [PMID 29844126]; AR (IntAct/BioGRID) [PMID 33640491]; ARHGAP22 (BioGRID) [PMID 29844126]; ARID4A (BioGRID) [PMID 29844126]; ARID4B (BioGRID) [PMID 29844126]; ARNT (BioGRID) [PMID 29844126]; ASB3 (BioGRID) [PMID 29844126]; ATF1 (BioGRID) [PMID 29844126]; ATF7 (BioGRID) [PMID 29844126]; ATP1A1 (BioGRID) [PMID 29844126]; ATP5F1A (BioGRID) [PMID 29844126]; ATXN1 (IntAct/DIP/BioGRID/HPRD) [PMID 16713569, 18337722, 25959826, 28514442, 29844126, 33961781]; ATXN1L (BioGRID) [PMID 29844126, 33115448].
CIC interacts with AURKA (BioGRID) [PMID 29844126]; AURKB (BioGRID) [PMID 29844126]; BAG2 (BioGRID) [PMID 29844126]; BANP (BioGRID) [PMID 29844126]; BAZ1A (BioGRID) [PMID 29844126]; BAZ2A (BioGRID) [PMID 29844126]; BCL11B (BioGRID) [PMID 29844126]; BCLAF1 (BioGRID) [PMID 29844126]; BEND3 (BioGRID) [PMID 29844126]; BHLHE41 (BioGRID) [PMID 29844126]; BRMS1 (BioGRID) [PMID 29844126]; BRMS1L (BioGRID) [PMID 29844126]; BUB3 (BioGRID) [PMID 29844126]; C5orf24 (BioGRID) [PMID 29844126]; CAD (BioGRID) [PMID 29844126]; CAPZA1 (BioGRID) [PMID 29844126]; CAPZB (BioGRID) [PMID 29844126]; CAT (BioGRID) [PMID 29844126]; CBX3 (BioGRID) [PMID 29844126, 34079125]; CBX5 (BioGRID) [PMID 29844126]; CCAR1 (BioGRID) [PMID 29844126]; CCAR2 (BioGRID) [PMID 29844126]; CCDC88C (BioGRID) [PMID 29844126]; CCNB1 (BioGRID) [PMID 29844126]; CCT2 (BioGRID) [PMID 29844126].
CIC interacts with CCT3 (BioGRID) [PMID 29844126]; CCT8 (BioGRID) [PMID 29844126]; CDC5L (BioGRID) [PMID 29844126]; CDIPT (BioGRID) [PMID 29844126]; CDK1 (BioGRID) [PMID 29844126]; CEBPA (BioGRID) [PMID 29844126]; CEBPB (BioGRID) [PMID 29844126]; CEBPD (BioGRID) [PMID 29844126]; CENPJ (IntAct/BioGRID/HPRD) [PMID 16713569]; CHAF1B (BioGRID) [PMID 29844126]; CHAMP1 (BioGRID) [PMID 29844126]; CHD4 (BioGRID) [PMID 29844126]; CHD7 (BioGRID) [PMID 29844126]; CHD8 (BioGRID) [PMID 29844126]; CHEK2 (BioGRID) [PMID 29844126]; CHERP (BioGRID) [PMID 29844126]; CHTOP (BioGRID) [PMID 29844126]; CLNS1A (BioGRID) [PMID 29844126]; CLTC (BioGRID) [PMID 29844126]; CMAS (BioGRID) [PMID 29844126]; CNP (BioGRID) [PMID 29844126]; COPS3 (BioGRID) [PMID 29844126]; CORO1C (BioGRID) [PMID 29844126]; CPVL (BioGRID) [PMID 29844126]; CREB1 (BioGRID) [PMID 29844126].
CIC interacts with CREB5 (BioGRID) [PMID 29844126]; CSK (BioGRID) [PMID 29844126]; CSNK2A1 (BioGRID) [PMID 29844126]; CSNK2B (IntAct/BioGRID) [PMID 21900206]; CSTF1 (BioGRID) [PMID 29844126]; CTBP1 (BioGRID) [PMID 29844126]; CTCF (BioGRID) [PMID 29844126]; CTPS1 (BioGRID) [PMID 29844126]; CUX1 (BioGRID) [PMID 29844126]; DCAF7 (BioGRID) [PMID 29844126]; DCD (BioGRID) [PMID 29844126]; DCLK1 (BioGRID) [PMID 29844126]; DDA1 (BioGRID) [PMID 37689310]; DDB1 (BioGRID) [PMID 29844126]; DDX1 (BioGRID) [PMID 29844126]; DDX17 (BioGRID) [PMID 29844126]; DDX21 (BioGRID) [PMID 29844126]; DDX39A (BioGRID) [PMID 29844126]; DDX3X (BioGRID) [PMID 29844126]; DDX5 (BioGRID) [PMID 29844126]; DDX50 (BioGRID) [PMID 29844126]; DHX15 (BioGRID) [PMID 29844126]; DHX37 (BioGRID) [PMID 29844126]; DHX9 (BioGRID) [PMID 29844126]; DNAJA1 (BioGRID) [PMID 29844126].
CIC interacts with DNAJA2 (BioGRID) [PMID 29844126]; DNAJA3 (BioGRID) [PMID 29844126]; DNAJC7 (BioGRID) [PMID 29844126]; DPF2 (BioGRID) [PMID 29844126]; DPM1 (BioGRID) [PMID 29844126]; DSP (BioGRID) [PMID 29844126]; DYNC2I2 (BioGRID) [PMID 29844126]; DYRK1A (BioGRID) [PMID 29844126]; DYRK1B (BioGRID) [PMID 29844126]; E2F6 (BioGRID) [PMID 29844126]; E2F7 (BioGRID) [PMID 29844126]; EBF3 (BioGRID) [PMID 29844126]; EEF1A1 (BioGRID) [PMID 29844126]; EEF1G (BioGRID) [PMID 29844126]; EEF2 (BioGRID) [PMID 29844126]; EFTUD2 (BioGRID) [PMID 29844126]; EHMT1 (BioGRID) [PMID 29844126]; EHMT2 (BioGRID) [PMID 29844126]; EIF3A (BioGRID) [PMID 29844126]; EIF3B (BioGRID) [PMID 29844126]; EIF3C (BioGRID) [PMID 29844126]; EIF3D (BioGRID) [PMID 29844126]; EIF3E (BioGRID) [PMID 29844126]; EIF3F (BioGRID) [PMID 29844126]; EIF3G (BioGRID) [PMID 29844126].
CIC interacts with EIF3H (BioGRID) [PMID 29844126]; EIF3I (BioGRID) [PMID 29844126]; EIF4A1 (BioGRID) [PMID 29844126]; EIF4B (BioGRID) [PMID 29844126]; ELF4 (IntAct/BioGRID) [PMID 35140242]; ELK3 (IntAct/BioGRID) [PMID 35140242]; EMD (BioGRID) [PMID 29844126]; EN1 (IntAct/BioGRID) [PMID 35140242]; EP400 (BioGRID) [PMID 29844126]; EPB41 (BioGRID) [PMID 29844126]; EPB41L2 (BioGRID) [PMID 29844126]; EPB41L3 (BioGRID) [PMID 29844126]; EPPK1 (BioGRID) [PMID 29844126]; ERG (IntAct/BioGRID) [PMID 35140242]; ESR1 (IntAct/BioGRID) [PMID 31527615]; ESR2 (BioGRID) [PMID 29509190]; ESRRA (BioGRID) [PMID 29844126]; EVPLL (BioGRID) [PMID 29844126]; EWSR1 (BioGRID) [PMID 24999758]; EYA2 (IntAct/BioGRID) [PMID 27880917]; EYA4 (BioGRID) [PMID 29844126]; FARP1 (BioGRID) [PMID 29844126]; FARSA (BioGRID) [PMID 29844126]; FBL (BioGRID) [PMID 29844126]; FEV (IntAct/BioGRID) [PMID 35140242].
CIC interacts with FLG2 (BioGRID) [PMID 29844126]; FLII (BioGRID) [PMID 29844126]; FLNA (BioGRID) [PMID 29844126]; FOS (IntAct/BioGRID) [PMID 35140242]; FOXC1 (BioGRID) [PMID 29844126]; FOXD2 (BioGRID) [PMID 29844126]; FOXK1 (BioGRID) [PMID 29844126]; FOXK2 (IntAct/BioGRID) [PMID 25609649, 29844126]; FOXL1 (IntAct/BioGRID) [PMID 35140242]; FOXQ1 (IntAct/BioGRID) [PMID 35140242]; GABPB1 (IntAct/BioGRID/HPRD) [PMID 16713569]; GAR1 (BioGRID) [PMID 29844126]; GART (BioGRID) [PMID 29844126]; GATA2 (IntAct/BioGRID) [PMID 35140242]; GATA3 (IntAct/BioGRID) [PMID 29844126, 35140242]; GATA6 (BioGRID) [PMID 29844126]; GATAD2A (BioGRID) [PMID 29844126]; GATAD2B (BioGRID) [PMID 29844126]; GCM1 (IntAct/BioGRID) [PMID 35140242]; GMPS (BioGRID) [PMID 29844126]; GOLGA2 (IntAct/BioGRID) [PMID 29568061, 32296183, 34079125]; GTF2I (BioGRID) [PMID 29844126]; GTF3C1 (BioGRID) [PMID 29844126]; GTF3C2 (BioGRID) [PMID 29844126]; GTF3C3 (BioGRID) [PMID 29844126].
CIC interacts with GTF3C4 (BioGRID) [PMID 29844126]; GTF3C5 (BioGRID) [PMID 29844126]; GTPBP1 (BioGRID) [PMID 29844126]; GTPBP3 (IntAct/BioGRID/HPRD) [PMID 16713569]; H2BC12 (BioGRID) [PMID 29844126]; H3-3A (BioGRID) [PMID 36089195]; H3-3B (BioGRID) [PMID 36089195]; H3-5 (BioGRID) [PMID 29844126]; H3C1 (BioGRID) [PMID 36089195]; H3C10 (BioGRID) [PMID 36089195]; H3C11 (BioGRID) [PMID 36089195]; H3C12 (BioGRID) [PMID 36089195]; H3C2 (BioGRID) [PMID 36089195]; H3C3 (BioGRID) [PMID 36089195]; H3C4 (BioGRID) [PMID 36089195]; H3C6 (BioGRID) [PMID 36089195]; H3C7 (BioGRID) [PMID 36089195]; H3C8 (BioGRID) [PMID 36089195]; H4C1 (BioGRID) [PMID 29844126, 30804502]; H4C11 (BioGRID) [PMID 29844126, 30804502]; H4C12 (BioGRID) [PMID 29844126, 30804502]; H4C13 (BioGRID) [PMID 29844126, 30804502]; H4C14 (BioGRID) [PMID 29844126, 30804502]; H4C15 (BioGRID) [PMID 29844126, 30804502]; H4C16 (BioGRID) [PMID 29844126, 30804502].
CIC interacts with H4C2 (BioGRID) [PMID 29844126, 30804502]; H4C3 (BioGRID) [PMID 29844126, 30804502]; H4C4 (BioGRID) [PMID 29844126, 30804502]; H4C5 (BioGRID) [PMID 29844126, 30804502]; H4C6 (BioGRID) [PMID 29844126, 30804502]; H4C8 (BioGRID) [PMID 29844126, 30804502]; H4C9 (BioGRID) [PMID 29844126, 30804502]; HCFC1 (BioGRID) [PMID 29844126]; HDAC1 (BioGRID) [PMID 29844126, 34709266]; HDAC2 (BioGRID) [PMID 29844126]; HGS (BioGRID) [PMID 29844126]; HIC2 (BioGRID) [PMID 29844126]; HLTF (BioGRID) [PMID 29844126]; HMBOX1 (BioGRID) [PMID 29844126]; HNF1A (IntAct/BioGRID) [PMID 35140242]; HNF1B (IntAct/BioGRID) [PMID 35140242]; HNF4A (IntAct/BioGRID) [PMID 35140242]; HNRNPC (BioGRID) [PMID 29844126]; HNRNPF (BioGRID) [PMID 29844126]; HNRNPH1 (BioGRID) [PMID 29844126]; HNRNPH2 (BioGRID) [PMID 29844126]; HNRNPK (BioGRID) [PMID 29844126]; HNRNPL (BioGRID) [PMID 29844126]; HNRNPM (BioGRID) [PMID 29844126]; HNRNPU (BioGRID) [PMID 29844126].
CIC interacts with HOXA10 (BioGRID) [PMID 29844126]; HOXA11 (BioGRID) [PMID 29844126]; HOXA13 (BioGRID) [PMID 29844126]; HOXA5 (BioGRID) [PMID 29844126]; HOXB9 (BioGRID) [PMID 29844126]; HOXC13 (BioGRID) [PMID 29844126]; HOXC9 (BioGRID) [PMID 29844126]; HOXD11 (BioGRID) [PMID 29844126]; HOXD13 (BioGRID) [PMID 29844126]; HRNR (BioGRID) [PMID 29844126]; HSP90AA1 (BioGRID) [PMID 29844126]; HSP90AB1 (BioGRID) [PMID 29844126]; HSPA1A (BioGRID) [PMID 29844126]; HSPA1B (BioGRID) [PMID 29844126]; HSPA2 (BioGRID) [PMID 29844126]; HSPA4L (BioGRID) [PMID 29844126]; HSPA5 (BioGRID) [PMID 29844126]; HSPA7 (BioGRID) [PMID 29844126]; HSPA8 (BioGRID) [PMID 29844126]; HSPA9 (BioGRID) [PMID 29844126]; HSPH1 (BioGRID) [PMID 29844126]; HUWE1 (BioGRID) [PMID 29844126]; IK (BioGRID) [PMID 29844126]; IKZF5 (BioGRID) [PMID 29844126]; ING1 (BioGRID) [PMID 29844126].
CIC interacts with ING2 (BioGRID) [PMID 29844126]; INTS1 (BioGRID) [PMID 29844126]; INTS13 (BioGRID) [PMID 29844126]; INTS14 (BioGRID) [PMID 29844126]; INTS3 (BioGRID) [PMID 29844126]; INTS5 (BioGRID) [PMID 29844126]; IRF2BP1 (BioGRID) [PMID 29844126]; IRF4 (IntAct/BioGRID) [PMID 35140242]; IRF8 (IntAct/BioGRID) [PMID 35140242]; IRS4 (BioGRID) [PMID 29844126]; IVNS1ABP (BioGRID) [PMID 29844126]; JAK1 (BioGRID) [PMID 29844126]; JUN (BioGRID) [PMID 29844126]; JUP (BioGRID) [PMID 29844126]; KDM1A (BioGRID) [PMID 29844126]; KHDRBS1 (BioGRID) [PMID 29844126]; KIFC1 (BioGRID) [PMID 29844126]; KLF12 (IntAct/BioGRID) [PMID 35140242]; KLF15 (IntAct/BioGRID) [PMID 35140242]; KLF3 (IntAct/BioGRID) [PMID 35140242]; KLF5 (IntAct/BioGRID) [PMID 35140242]; KLF8 (IntAct/BioGRID) [PMID 35140242]; KPNA1 (BioGRID) [PMID 29844126]; KPNA2 (BioGRID) [PMID 29844126]; KPNA3 (BioGRID) [PMID 29844126].
CIC interacts with KPNA4 (BioGRID) [PMID 29844126]; KPNB1 (BioGRID) [PMID 29844126]; KRT73 (BioGRID) [PMID 29844126]; KRT80 (BioGRID) [PMID 29844126]; L3MBTL2 (BioGRID) [PMID 29844126]; LARP1 (BioGRID) [PMID 29844126]; LDB1 (BioGRID) [PMID 29844126]; LHX2 (IntAct/BioGRID) [PMID 35140242]; LHX3 (IntAct/BioGRID) [PMID 35140242]; LHX4 (IntAct/BioGRID) [PMID 35140242]; LHX6 (IntAct/BioGRID) [PMID 35140242]; LIG3 (BioGRID) [PMID 29844126]; LIMA1 (BioGRID) [PMID 29844126]; LIN54 (BioGRID) [PMID 29844126]; LIN9 (BioGRID) [PMID 29844126]; LLGL1 (BioGRID) [PMID 29844126]; LMNA (BioGRID) [PMID 29844126]; LMNB1 (BioGRID) [PMID 29844126]; LMNB2 (BioGRID) [PMID 29844126]; LMX1B (BioGRID) [PMID 29844126]; LRRC41 (BioGRID) [PMID 29844126]; LRRC47 (BioGRID) [PMID 29844126]; LRWD1 (BioGRID) [PMID 29844126]; LSM14A (BioGRID) [PMID 29844126]; MAD2L1 (BioGRID) [PMID 33961781].
CIC interacts with MAP7D1 (BioGRID) [PMID 29844126]; MAPK14 (BioGRID) [PMID 29844126]; MAPK3 (BioGRID) [PMID 29844126]; MATR3 (BioGRID) [PMID 29844126]; MAZ (BioGRID) [PMID 29844126]; MBD1 (BioGRID) [PMID 29844126]; MBD3 (BioGRID) [PMID 29844126]; MCM3 (BioGRID) [PMID 29844126]; MGA (BioGRID) [PMID 29844126]; MID2 (HPRD) [PMID 16713569]; MLXIPL (BioGRID) [PMID 29844126]; MORC2 (BioGRID) [PMID 29844126]; MPG (BioGRID) [PMID 29844126]; MSL2 (BioGRID) [PMID 29844126]; MTA1 (BioGRID) [PMID 29844126]; MTA2 (BioGRID) [PMID 29844126]; MTA3 (BioGRID) [PMID 29844126]; MYB (IntAct/BioGRID) [PMID 35140242]; MYBBP1A (BioGRID) [PMID 29844126]; MYO5B (BioGRID) [PMID 29844126]; NAA40 (BioGRID) [PMID 33916271]; NDFIP1 (BioGRID) [PMID 29844126]; NFAT5 (BioGRID) [PMID 29844126]; NFATC1 (BioGRID) [PMID 29844126]; NFATC2 (BioGRID) [PMID 29844126].
CIC interacts with NFATC3 (BioGRID) [PMID 29844126]; NFATC4 (BioGRID) [PMID 29844126]; NFIA (IntAct/BioGRID) [PMID 29844126, 35140242]; NFIB (IntAct/BioGRID) [PMID 29844126, 35140242]; NFIC (IntAct/BioGRID) [PMID 29844126, 35140242]; NFIX (IntAct/BioGRID) [PMID 29844126, 35140242]; NFYC (IntAct/BioGRID) [PMID 20936779, 35140242]; NKX2-4 (BioGRID) [PMID 29844126]; NKX2-5 (BioGRID) [PMID 29844126]; NOL6 (BioGRID) [PMID 29844126]; NOM1 (BioGRID) [PMID 29844126]; NONO (BioGRID) [PMID 29844126]; NOP58 (BioGRID) [PMID 29844126]; NPM1 (BioGRID) [PMID 29844126]; NPM3 (BioGRID) [PMID 29844126]; NR2C2 (BioGRID) [PMID 29844126]; NR2E1 (BioGRID) [PMID 29844126]; NR2F1 (BioGRID) [PMID 29844126]; NR2F2 (BioGRID) [PMID 29844126]; NR3C1 (BioGRID) [PMID 31182584]; NTRK1 (BioGRID) [PMID 25921289]; NUP107 (BioGRID) [PMID 29844126]; NUP155 (BioGRID) [PMID 29844126]; NUP160 (BioGRID) [PMID 29844126]; NUP205 (BioGRID) [PMID 29844126].
CIC interacts with NUP35 (BioGRID) [PMID 32344865]; NUP85 (BioGRID) [PMID 29844126]; NVL (BioGRID) [PMID 29844126]; ORC2 (BioGRID) [PMID 29844126]; ORC3 (BioGRID) [PMID 29844126]; ORC5 (BioGRID) [PMID 29844126]; OTUD4 (BioGRID) [PMID 29844126]; OTX1 (BioGRID) [PMID 29844126]; PAF1 (BioGRID) [PMID 29844126]; PARP1 (BioGRID) [PMID 29844126]; PAX2 (IntAct/BioGRID) [PMID 35140242]; PAX3 (BioGRID) [PMID 29844126]; PAX6 (IntAct/BioGRID) [PMID 29844126, 35140242]; PAX7 (IntAct/BioGRID) [PMID 35140242]; PAX8 (IntAct/BioGRID) [PMID 35140242]; PAX9 (IntAct/BioGRID) [PMID 35140242]; PAXIP1 (BioGRID) [PMID 29844126]; PBX1 (BioGRID) [PMID 29844126]; PBX2 (BioGRID) [PMID 29844126]; PBX3 (BioGRID) [PMID 29844126]; PCBP1 (BioGRID) [PMID 29844126]; PCBP2 (BioGRID) [PMID 29844126]; PCGF6 (BioGRID) [PMID 29844126]; PDCD11 (BioGRID) [PMID 29844126]; PDCD2L (BioGRID) [PMID 29844126].
CIC interacts with PDIA6 (BioGRID) [PMID 29844126]; PDK3 (BioGRID) [PMID 29844126]; PDLIM5 (BioGRID) [PMID 29844126]; PDS5A (BioGRID) [PMID 29844126]; PELO (BioGRID) [PMID 29844126]; PFKFB3 (BioGRID) [PMID 29844126]; PFKP (BioGRID) [PMID 29844126]; PGAM5 (BioGRID) [PMID 29844126]; PHF12 (BioGRID) [PMID 29844126]; PHF21A (BioGRID) [PMID 34709266]; PHF3 (BioGRID) [PMID 29844126]; PIAS2 (BioGRID) [PMID 29844126]; PICK1 (IntAct/BioGRID/HPRD) [PMID 16713569]; PITX1 (BioGRID) [PMID 29844126]; PITX2 (BioGRID) [PMID 29844126]; PKM (BioGRID) [PMID 29844126]; PLK1 (IntAct/BioGRID) [PMID 21900206, 29844126]; PNMA2 (BioGRID) [PMID 29844126]; POGZ (BioGRID) [PMID 29844126]; POLD1 (BioGRID) [PMID 29844126]; POLE (BioGRID) [PMID 29844126]; POLR1G (BioGRID) [PMID 34079125]; POLR1H (IntAct/BioGRID/HPRD) [PMID 16713569]; POLR2A (BioGRID) [PMID 29844126]; POLR2B (BioGRID) [PMID 29844126].
CIC interacts with POLR3A (BioGRID) [PMID 29844126]; POLR3E (BioGRID) [PMID 29844126]; PPP1CA (BioGRID) [PMID 29844126]; PPP1CC (BioGRID) [PMID 29844126]; PPP2CB (BioGRID) [PMID 29844126]; PPP2R1A (BioGRID) [PMID 29844126]; PPP2R2A (BioGRID) [PMID 29844126]; PPP3CC (BioGRID) [PMID 29844126]; PPP6C (BioGRID) [PMID 29844126]; PRDM1 (IntAct/BioGRID) [PMID 35140242]; PRDX1 (BioGRID) [PMID 29844126]; PRDX2 (BioGRID) [PMID 29844126]; PRDX4 (BioGRID) [PMID 29844126]; PRDX6 (BioGRID) [PMID 29844126]; PRKDC (BioGRID) [PMID 29844126]; PRMT5 (BioGRID) [PMID 29844126]; PRNP (BioGRID) [PMID 36543142]; PRPF19 (BioGRID) [PMID 29844126]; PRPF31 (BioGRID) [PMID 29844126]; PRPF6 (BioGRID) [PMID 29844126]; PRPF8 (BioGRID) [PMID 29844126]; PSMB2 (BioGRID) [PMID 29844126]; PTBP1 (BioGRID) [PMID 29844126]; PTS (BioGRID) [PMID 29844126]; PYCR2 (IntAct/BioGRID/HPRD) [PMID 16713569].
CIC interacts with RACK1 (BioGRID) [PMID 29844126]; RAD21 (BioGRID) [PMID 29844126]; RAD50 (IntAct/BioGRID) [PMID 29844126, 30021884]; RAD54L2 (BioGRID) [PMID 29844126]; RAE1 (BioGRID) [PMID 29844126]; RALY (BioGRID) [PMID 29844126]; RANBP2 (BioGRID) [PMID 29844126]; RANGAP1 (BioGRID) [PMID 29844126]; RARA (BioGRID) [PMID 29844126]; RB1 (BioGRID) [PMID 29844126]; RB1CC1 (BioGRID) [PMID 29844126]; RBBP4 (BioGRID) [PMID 29844126]; RBBP7 (BioGRID) [PMID 29844126]; RBFOX3 (BioGRID) [PMID 29844126]; RBM10 (BioGRID) [PMID 29844126]; RBM17 (BioGRID) [PMID 29844126]; RBM39 (BioGRID) [PMID 29844126]; RBMX (BioGRID) [PMID 29844126]; RBPJ (BioGRID) [PMID 29844126]; RCC2 (BioGRID) [PMID 29844126]; RCOR1 (BioGRID) [PMID 29844126, 34709266]; RFC1 (BioGRID) [PMID 29844126]; RFC3 (BioGRID) [PMID 29844126]; RFC4 (BioGRID) [PMID 29844126]; RFC5 (BioGRID) [PMID 29844126].
CIC interacts with RFX1 (BioGRID) [PMID 29844126]; RIF1 (BioGRID) [PMID 29844126]; RING1 (BioGRID) [PMID 29844126]; RIOK1 (BioGRID) [PMID 29844126]; RNF2 (BioGRID) [PMID 29844126]; RPL23 (BioGRID) [PMID 29844126]; RPL27 (BioGRID) [PMID 29844126]; RPL4 (BioGRID) [PMID 29844126]; RPLP0 (BioGRID) [PMID 29844126]; RPN1 (BioGRID) [PMID 29844126]; RPS11 (BioGRID) [PMID 29844126]; RPS12 (BioGRID) [PMID 29844126]; RPS14 (BioGRID) [PMID 29844126]; RPS15 (BioGRID) [PMID 29844126]; RPS15A (BioGRID) [PMID 29844126]; RPS16 (BioGRID) [PMID 29844126]; RPS17 (BioGRID) [PMID 29844126]; RPS18 (BioGRID) [PMID 29844126]; RPS19 (BioGRID) [PMID 29844126]; RPS2 (BioGRID) [PMID 29844126]; RPS20 (BioGRID) [PMID 29844126]; RPS23 (BioGRID) [PMID 29844126]; RPS24 (BioGRID) [PMID 29844126]; RPS3 (BioGRID) [PMID 29844126]; RPS3A (BioGRID) [PMID 29844126].
CIC interacts with RPS4X (BioGRID) [PMID 29844126]; RPS5 (BioGRID) [PMID 29844126]; RPS6 (BioGRID) [PMID 29844126]; RPS7 (BioGRID) [PMID 29844126]; RPS8 (BioGRID) [PMID 29844126]; RPS9 (BioGRID) [PMID 29844126]; RPSA (BioGRID) [PMID 29844126]; RREB1 (BioGRID) [PMID 29844126]; RTCB (BioGRID) [PMID 29844126]; RUNX1 (BioGRID) [PMID 29844126]; RUNX2 (BioGRID) [PMID 29844126]; RUNX3 (BioGRID) [PMID 29844126]; RUVBL1 (BioGRID) [PMID 29844126]; RUVBL2 (BioGRID) [PMID 29844126]; S100P (BioGRID) [PMID 33961781]; SALL1 (BioGRID) [PMID 29844126]; SAP130 (BioGRID) [PMID 29844126]; SAP30 (BioGRID) [PMID 29844126]; SAP30L (BioGRID) [PMID 29844126]; SATB1 (BioGRID) [PMID 29844126]; SATB2 (BioGRID) [PMID 29844126]; SCRIB (BioGRID) [PMID 29844126]; SDHA (BioGRID) [PMID 29844126]; SEC13 (BioGRID) [PMID 29844126]; SEC24C (BioGRID) [PMID 29844126].
CIC interacts with SEC61B (BioGRID) [PMID 29844126]; SEC62 (IntAct/BioGRID/HPRD) [PMID 16713569]; SERPINB3 (BioGRID) [PMID 29844126]; SETD2 (IntAct/BioGRID) [PMID 16713569]; SF3A1 (BioGRID) [PMID 29844126]; SF3A2 (BioGRID) [PMID 29844126]; SF3A3 (BioGRID) [PMID 29844126]; SF3B1 (BioGRID) [PMID 29844126]; SF3B2 (BioGRID) [PMID 29844126]; SF3B3 (BioGRID) [PMID 29844126]; SF3B6 (BioGRID) [PMID 29844126]; SFPQ (BioGRID) [PMID 29844126]; SFSWAP (BioGRID) [PMID 29844126]; SIM2 (BioGRID) [PMID 29844126]; SIN3A (BioGRID) [PMID 29844126]; SIN3B (BioGRID) [PMID 29844126]; SINHCAF (BioGRID) [PMID 29844126]; SIX1 (BioGRID) [PMID 29844126]; SIX4 (BioGRID) [PMID 29844126]; SKI (BioGRID) [PMID 29844126]; SLC16A1 (BioGRID) [PMID 29844126]; SLC1A5 (BioGRID) [PMID 29844126]; SLC25A1 (BioGRID) [PMID 29844126]; SLC25A10 (BioGRID) [PMID 29844126]; SLC25A11 (BioGRID) [PMID 29844126].
CIC interacts with SLC25A3 (BioGRID) [PMID 29844126]; SLC25A5 (BioGRID) [PMID 29844126]; SLC25A6 (BioGRID) [PMID 29844126]; SLC3A2 (BioGRID) [PMID 29844126]; SMAD3 (BioGRID) [PMID 29844126]; SMAD4 (BioGRID) [PMID 29844126]; SMARCA4 (BioGRID) [PMID 29844126]; SMARCA5 (BioGRID) [PMID 29844126]; SMARCC1 (BioGRID) [PMID 29844126]; SMC1A (BioGRID) [PMID 29844126]; SMC3 (BioGRID) [PMID 29844126]; SMCHD1 (BioGRID) [PMID 29844126]; SMU1 (BioGRID) [PMID 29844126]; SNRNP200 (BioGRID) [PMID 29844126]; SNRPB (BioGRID) [PMID 29844126]; SNRPD1 (BioGRID) [PMID 29844126]; SNRPD3 (BioGRID) [PMID 29844126]; SNTB2 (BioGRID) [PMID 29844126]; SNW1 (BioGRID) [PMID 29844126]; SNX9 (BioGRID) [PMID 29844126]; SON (BioGRID) [PMID 29844126]; SOX10 (IntAct/BioGRID) [PMID 35140242]; SOX15 (IntAct/BioGRID) [PMID 35140242]; SOX17 (IntAct/BioGRID) [PMID 35140242]; SOX2 (IntAct/BioGRID) [PMID 28794006, 35140242].
CIC interacts with SOX5 (IntAct/BioGRID) [PMID 35140242]; SOX6 (IntAct/BioGRID) [PMID 35140242]; SOX9 (IntAct/BioGRID) [PMID 35140242]; SP7 (IntAct/BioGRID) [PMID 35140242]; SPIN1 (BioGRID) [PMID 29844126]; SPTBN1 (BioGRID) [PMID 29844126]; SRBD1 (BioGRID) [PMID 29844126]; SRC (BioGRID) [PMID 32029440]; SRP14 (BioGRID) [PMID 29844126]; SRRT (BioGRID) [PMID 29844126]; SRSF3 (BioGRID) [PMID 29844126]; SRSF6 (BioGRID) [PMID 29844126]; SSRP1 (BioGRID) [PMID 29844126]; STK38 (BioGRID) [PMID 29844126]; STK38L (BioGRID) [PMID 29844126]; STUB1 (BioGRID) [PMID 29844126]; SUDS3 (BioGRID) [PMID 29844126]; SUMO2 (BioGRID) [PMID 29844126]; SUN2 (BioGRID) [PMID 29844126]; SUPT16H (BioGRID) [PMID 29844126]; SUPT5H (BioGRID) [PMID 29395067]; SYNCRIP (BioGRID) [PMID 29844126]; TAF1 (BioGRID) [PMID 29844126]; TAF4 (BioGRID) [PMID 29844126]; TAF5 (BioGRID) [PMID 29844126].
CIC interacts with TAOK2 (BioGRID) [PMID 29844126]; TARDBP (BioGRID) [PMID 29844126]; TBR1 (IntAct/BioGRID) [PMID 35140242]; TBX2 (BioGRID) [PMID 29844126]; TBXT (IntAct/BioGRID) [PMID 35140242]; TCERG1 (BioGRID) [PMID 29844126]; TEAD1 (IntAct/BioGRID) [PMID 29844126, 35140242]; TERF2IP (BioGRID) [PMID 34079125]; TFAM (BioGRID) [PMID 29844126]; TFAP4 (BioGRID) [PMID 29844126]; TFCP2 (BioGRID) [PMID 29844126]; TFDP1 (BioGRID) [PMID 29844126]; TGIF2 (BioGRID) [PMID 29844126]; THOC2 (BioGRID) [PMID 29844126]; THOC3 (BioGRID) [PMID 29844126]; THRAP3 (BioGRID) [PMID 29844126]; TIMM50 (BioGRID) [PMID 29844126]; TIPARP (BioGRID) [PMID 35439318]; TLE3 (BioGRID) [PMID 37689310]; TLX1 (IntAct/BioGRID) [PMID 35140242]; TLX2 (IntAct/BioGRID) [PMID 35140242]; TLX3 (IntAct/BioGRID) [PMID 35140242]; TMEM201 (BioGRID) [PMID 29844126]; TMEM33 (BioGRID) [PMID 29844126]; TMPO (BioGRID) [PMID 29844126].
CIC interacts with TONSL (BioGRID) [PMID 29844126]; TOP3B (BioGRID) [PMID 35748872]; TP53 (BioGRID) [PMID 29844126]; TP53BP1 (BioGRID) [PMID 29844126]; TP73 (BioGRID) [PMID 29844126]; TPX2 (BioGRID) [PMID 29844126]; TRIM21 (BioGRID) [PMID 29844126]; TRIM22 (IntAct/BioGRID/HPRD) [PMID 16713569]; TRIM25 (BioGRID) [PMID 33115448]; TRIM28 (BioGRID) [PMID 29844126]; TRIP6 (BioGRID) [PMID 29844126]; TRMT2A (BioGRID) [PMID 29844126]; TRPS1 (BioGRID) [PMID 29844126]; TSR1 (BioGRID) [PMID 29844126]; TTF2 (BioGRID) [PMID 29844126]; TUFM (BioGRID) [PMID 29844126]; U2AF2 (BioGRID) [PMID 29844126]; U2SURP (BioGRID) [PMID 29844126]; UBC (BioGRID) [PMID 29844126]; UBP1 (BioGRID) [PMID 29844126]; USF1 (BioGRID) [PMID 29844126]; USF2 (BioGRID) [PMID 29844126]; USP11 (BioGRID) [PMID 29844126]; USP7 (BioGRID) [PMID 29844126]; VIM (BioGRID) [PMID 29844126].
CIC interacts with VIRMA (BioGRID) [PMID 29507755]; VSX1 (IntAct/BioGRID) [PMID 35140242]; WDR5 (BioGRID) [PMID 29844126]; WDR77 (BioGRID) [PMID 29844126]; WIZ (BioGRID) [PMID 29844126]; WRNIP1 (BioGRID) [PMID 29844126]; XRCC5 (BioGRID) [PMID 29844126]; XRCC6 (BioGRID) [PMID 29844126]; XRN2 (BioGRID) [PMID 29844126]; YTHDC2 (BioGRID) [PMID 29844126]; YTHDF2 (BioGRID) [PMID 29844126]; YWHAB (IntAct/BioGRID) [PMID 28514442, 29844126, 33961781, 36931259]; YWHAE (IntAct/BioGRID) [PMID 29844126, 36931259]; YWHAG (IntAct/BioGRID) [PMID 28514442, 29844126, 33961781, 36931259]; YWHAH (IntAct/BioGRID) [PMID 28514442, 29844126, 33961781, 36931259]; YWHAQ (IntAct/BioGRID) [PMID 29844126, 36931259]; YWHAZ (IntAct/BioGRID) [PMID 15161933, 29844126, 36931259]; YY1 (BioGRID) [PMID 29844126]; ZBED4 (BioGRID) [PMID 29844126]; ZBTB10 (BioGRID) [PMID 29844126]; ZBTB17 (BioGRID) [PMID 29844126]; ZBTB18 (IntAct/BioGRID) [PMID 28514442, 33961781]; ZBTB21 (BioGRID) [PMID 29844126]; ZBTB24 (BioGRID) [PMID 29844126]; ZBTB33 (BioGRID) [PMID 29844126].
CIC interacts with ZBTB39 (BioGRID) [PMID 29844126]; ZBTB43 (BioGRID) [PMID 29844126]; ZBTB44 (BioGRID) [PMID 29844126]; ZBTB7A (BioGRID) [PMID 29844126]; ZBTB9 (BioGRID) [PMID 29844126]; ZDBF2 (BioGRID) [PMID 29844126]; ZFHX3 (BioGRID) [PMID 29844126]; ZFHX4 (BioGRID) [PMID 29844126]; ZFP64 (BioGRID) [PMID 29844126]; ZIC2 (BioGRID) [PMID 29844126]; ZIC5 (BioGRID) [PMID 29844126]; ZKSCAN8 (BioGRID) [PMID 29844126]; ZMYM2 (BioGRID) [PMID 29844126]; ZMYND8 (BioGRID) [PMID 29844126]; ZNF148 (BioGRID) [PMID 29844126]; ZNF189 (BioGRID) [PMID 29844126]; ZNF24 (BioGRID) [PMID 29844126]; ZNF326 (BioGRID) [PMID 29844126]; ZNF362 (BioGRID) [PMID 29844126]; ZNF384 (BioGRID) [PMID 29844126]; ZNF446 (BioGRID) [PMID 29844126]; ZNF592 (BioGRID) [PMID 29844126]; ZNF629 (BioGRID) [PMID 29844126]; ZNF646 (BioGRID) [PMID 29844126]; ZNF687 (BioGRID) [PMID 29844126].
CIC interacts with ZNF740 (BioGRID) [PMID 29844126]; ZNF865 (BioGRID) [PMID 29844126]; ZSCAN29 (BioGRID) [PMID 29844126].
CIC is in a complex with ATXN1 (CORUM) [PMID 23512657].